GO term: glycosphingolipid biosynthetic process
Species: Homo sapiens
Database: Gene Ontology annotations
Description: The chemical reactions and pathways resulting in the formation of a glycosphingolipid, a compound composed of a ceramide backbone covalently linked to at least one carbohydrate moiety.
Identifier: GO:0006688
Synonyms: glycosphingolipid anabolism; glycosphingolipid biosynthesis; glycosphingolipid formation; glycosphingolipid synthesis; glycosylceramide biosynthetic process
Parent terms: is a glycosphingolipid metabolic process; is a glycolipid biosynthetic process; is a sphingolipid biosynthetic process
Child terms with annotated genes: lactosylceramide biosynthetic process (2); ganglioside biosynthetic process (16); globoside biosynthetic process (2); glucosylceramide biosynthetic process (2); galactosylceramide biosynthetic process (3)
Aspect: biological process
Evidence codes: EXP inferred from experiment; IBA biological aspect of ancestor; IDA direct assay; IEA electronic annotation; IMP mutant phenotype; ISS sequence or structural similarity; NAS non-traceable author statement; TAS traceable author statement

Genes annotated directly (21):
- FUT9 (fucosyltransferase 9): involved in, IDA PMID:29593094
- FUT4 (fucosyltransferase 4): involved in, IDA PMID:29593094
- SPTSSA (serine palmitoyltransferase small subunit A): involved in, IDA PMID:19416851
- ST8SIA1 (ST8 alpha-N-acetyl-neuraminide alpha-2,8-sialyltransferase 1): involved in, TAS PMID:8195250
- A3GALT2 (alpha 1,3-galactosyltransferase 2): involved in, IBA
- ST6GALNAC6 (ST6 N-acetylgalactosaminide alpha-2,6-sialyltransferase 6): involved in, TAS; IEA
- SPTLC2 (serine palmitoyltransferase long chain base subunit 2): involved in, IDA PMID:19416851
- TM9SF2 (transmembrane 9 superfamily member 2): involved in, IMP PMID:30660999
- ST3GAL5 (ST3 beta-galactoside alpha-2,3-sialyltransferase 5): involved in, TAS PMID:10092602; TAS
- SPTLC1 (serine palmitoyltransferase long chain base subunit 1): involved in, IDA PMID:19416851
- A4GALT (alpha 1,4-galactosyltransferase (P1PK blood group)): involved in, NAS PMID:10748143; TAS; IBA
- B4GALT6 (beta-1,4-galactosyltransferase 6): involved in, IBA; IEA
- UGT8 (UDP glycosyltransferase 8): involved in, IDA PMID:34080016; TAS
- FUT6 (fucosyltransferase 6): involved in, IDA PMID:29593094
- ST8SIA3 (ST8 alpha-N-acetyl-neuraminide alpha-2,8-sialyltransferase 3): involved in, TAS PMID:9073076
- LARGE1 (LARGE xylosyl- and glucuronyltransferase 1): involved in, TAS PMID:9892679
- KDSR (3-ketodihydrosphingosine reductase): involved in, IDA PMID:34080016
- CERS2 (ceramide synthase 2): involved in, EXP PMID:34080016
- DEGS1 (delta 4-desaturase, sphingolipid 1): involved in, IDA PMID:34080016
- ST8SIA5 (ST8 alpha-N-acetyl-neuraminide alpha-2,8-sialyltransferase 5): involved in, TAS PMID:9199191; TAS; ISS; IEA
- ST6GALNAC5 (ST6 N-acetylgalactosaminide alpha-2,6-sialyltransferase 5): involved in, TAS; ISS

Genes annotated directly: involved in, TAS (10):
- UGCG (UDP-glucose ceramide glucosyltransferase)
- GAL3ST1 (galactose-3-O-sulfotransferase 1)
- ST3GAL2 (ST3 beta-galactoside alpha-2,3-sialyltransferase 2)
- B3GALNT1 (beta-1,3-N-acetylgalactosaminyltransferase 1 (Globoside blood group))
- ST3GAL3 (ST3 beta-galactoside alpha-2,3-sialyltransferase 3)
- CERK (ceramide kinase)
- B3GALT4 (beta-1,3-galactosyltransferase 4)
- FUT2 (fucosyltransferase 2 (H blood group))
- FUT1 (fucosyltransferase 1 (H blood group))
- B3GNT5 (UDP-GlcNAc:betaGal beta-1,3-N-acetylglucosaminyltransferase 5)

Further genes annotated to more specific terms (11):
ST6GALNAC4 B4GALNT1 PLEKHA8 B4GALT4 FA2H ST3GAL1 ST8SIA6 B4GALT5 ST8SIA2 ST8SIA4 ST6GALNAC3
